Organism: Caenorhabditis elegans
Source: WormEnrichr library GO Biological Process GeneRIF Predicted zscore
Set type: genes predicted for the term from their co-expression with genes already linked to it

Genes (200):
abi-1, acly-2, acs-13, acs-4, aka-1, apx-1, B0261.7, B0432.8, C01F1.6, C06A1.4, C14B1.7, C27C12.3, C27D9.1, C50B6.3, C50E3.5, car-1, cbd-1, cdc-25.1, cdc-48.1, ced-3, cey-2, cey-3, cgh-1, chin-1, chl-1,
chs-1, cpar-1, cpb-3, cpg-1, cpg-2, cpg-3, cyb-2.1, cyb-2.2, cye-1, cyp-31A2, cyp-31A5, D1044.6, dab-1, daf-18, dagl-2, daz-1, deps-1, dgtr-1, egg-1, egg-2, egg-3, egg-4, egg-5, egg-6, elli-1,
ent-5, era-1, exo-3, F02E8.4, F19B10.5, F23D12.2, F31F6.1, F31F6.2, F31F6.3, F33E11.2, F35C11.5, F43D2.2, F45F2.10, F52B5.2, F54D11.3, F54E12.2, F55A11.7, F56C9.3, F56C9.6, gfat-1, gfat-2, gla-3, gld-1, gld-3, gld-4,
gldi-5, glh-2, gln-5, glp-1, gls-1, gpd-1, gtbp-1, gyg-2, H04D03.2, hpo-40, hrde-1, hrpk-1, hxk-1, ife-3, ima-1, ima-2, inpp-4B, inx-22, K04C1.5, K09E3.7, K11H3.4, K11H3.8, K12D12.5, kca-1, klc-1,
larp-5, lotr-1, maph-1.2, marc-3, meg-1, memi-1, memi-2, memi-3, mex-1, mex-5, mex-6, mip-1, mip-2, mre-11, mrp-4, nefr-1, neg-1, nemp-1, nos-1, nos-3, npp-14, npp-7, npp-9, ntl-2.2, num-1,
oma-2, oops-1, orc-1, par-3, parp-1, perm-1, pgap-1, pgm-3, plk-3, ppm-1.A, pqn-59, ptc-1, ptr-2, puf-10, puf-11, puf-3, puf-5, puf-6, puf-7, puf-8, pup-2, pygl-1, R04D3.3, rad-54.L, rcor-1,
rde-3, rga-3, rme-2, rnp-8, rskn-1, samp-1, sep-1, snpc-1.2, spn-4, sqv-1, sqv-5, sumv-1, sun-1, sup-17, T01C3.3, T07C4.3, T10C6.7, T19B4.5, T21B10.3, T22D1.5, T24D1.3, tcc-1, tdc-1, tpxl-1, trcs-1,
uba-1, ubxn-6, ufd-3, usip-1, usp-4, W06B4.1, W08F4.3, wago-1, wago-4, wdr-5.3, wee-1.3, xnd-1, Y41D4B.4, Y43E12A.3, Y53C12A.11, Y56A3A.16, Y57A10A.31, Y59A8B.21, Y65A5A.2, Y75B12B.1, zif-1, zipt-7.1, ZK616.5, zwl-1, zyg-11

Set: cytoplasmic translational initiation (GO:0002183)
